RRS1 (Homo sapiens): relations recorded in curated interaction databases

RRS1 interacts with ABT1 (BioGRID) [PMID 33961781]; ACIN1 (BioGRID) [PMID 22939629]; ACTR1A (BioGRID) [PMID 22939629]; ADARB1 (BioGRID) [PMID 24778252, 33961781]; ADNP (BioGRID) [PMID 22939629]; ANLN (BioGRID) [PMID 31586073]; ANOS1 (BioGRID) [PMID 33961781]; APOBEC3C (IntAct/BioGRID) [PMID 28514442, 33961781]; APPBP2 (IntAct/BioGRID/HPRD) [PMID 16189514, 25416956, 32296183]; ARHGEF19 (IntAct/BioGRID) [PMID 32203420]; AURKA (IntAct/BioGRID) [PMID 32707033]; AXL (IntAct/BioGRID) [PMID 35384245]; BMS1 (IntAct/BioGRID) [PMID 26344197, 28514442, 33961781]; BRD3 (BioGRID) [PMID 30554943]; BRD4 (BioGRID) [PMID 30554943, 31239290]; BRD7 (BioGRID) [PMID 30940648]; BRIX1 (IntAct/BioGRID) [PMID 28514442, 33961781]; C1QBP (IntAct/BioGRID) [PMID 28514442]; C8orf33 (IntAct/BioGRID) [PMID 28514442]; CBX3 (BioGRID) [PMID 34079125]; CBX6 (BioGRID) [PMID 33961781]; CCDC137 (BioGRID) [PMID 33961781]; CCDC140 (BioGRID) [PMID 33961781]; CCNF (BioGRID) [PMID 36114006]; CDK12 (IntAct/BioGRID) [PMID 28514442].
RRS1 interacts with CDK9 (BioGRID) [PMID 26209609]; CDKL2 (IntAct/BioGRID) [PMID 32707033]; CFTR (IntAct) [PMID 35156780]; CGAS (BioGRID) [PMID 30471916]; CHCHD1 (BioGRID) [PMID 32877691]; CHEK2 (IntAct/BioGRID) [PMID 34591612]; CHMP4C (BioGRID) [PMID 31586073]; CIAO1 (BioGRID) [PMID 37689310]; CIT (BioGRID) [PMID 31586073]; CMA1 (IntAct/BioGRID) [PMID 30021884]; CNBP (IntAct/BioGRID) [PMID 28514442, 33961781]; CSNK1D (IntAct/BioGRID) [PMID 32707033]; CUL3 (IntAct/BioGRID) [PMID 21145461]; CUL7 (BioGRID) [PMID 24711643]; DAP3 (IntAct/BioGRID) [PMID 28514442, 33961781]; DCAF4 (BioGRID) [PMID 37689310]; DCPS (BioGRID) [PMID 29478914]; DDRGK1 (BioGRID) [PMID 32807901]; DDX18 (BioGRID) [PMID 26344197]; DDX21 (IntAct/BioGRID) [PMID 22939629, 28514442, 33961781]; DDX23 (BioGRID) [PMID 34079125]; DDX56 (BioGRID) [PMID 26344197]; DGCR8 (BioGRID) [PMID 33961781]; DHX30 (IntAct/BioGRID) [PMID 28514442, 33961781]; DHX40 (BioGRID) [PMID 34079125].
RRS1 interacts with DHX57 (IntAct/BioGRID) [PMID 28514442, 33961781]; DHX9 (BioGRID) [PMID 22939629]; DIDO1 (BioGRID) [PMID 22939629]; DKC1 (IntAct/BioGRID) [PMID 28514442]; DNAJB6 (BioGRID) [PMID 33957083]; DNAJC9 (BioGRID) [PMID 33957083]; DOT1L (BioGRID) [PMID 35850772]; DPP4 (BioGRID) [PMID 34709727]; E2F4 (BioGRID) [PMID 35253629]; EBNA1BP2 (BioGRID) [PMID 22939629, 26344197]; EED (BioGRID) [PMID 37689310]; EIF4A3 (BioGRID) [PMID 26344197]; ESR1 (IntAct/BioGRID) [PMID 31527615]; ESR2 (BioGRID) [PMID 29509190]; FAM20C (BioGRID) [PMID 32149426]; FANCD2 (BioGRID) [PMID 31180492]; FARS2 (BioGRID) [PMID 33961781]; FAU (BioGRID) [PMID 33961781]; FBL (BioGRID) [PMID 22939629, 26344197, 34079125]; FGFBP1 (BioGRID) [PMID 33961781]; FTSJ3 (IntAct/BioGRID) [PMID 22939629, 26344197, 28514442, 33961781]; FYTTD1 (BioGRID) [PMID 33961781]; GABARAP (IntAct) [PMID 20562859]; GDI2 (BioGRID) [PMID 35271311]; GLE1 (IntAct/BioGRID) [PMID 28514442, 33961781].
RRS1 interacts with GLI4 (BioGRID) [PMID 33961781]; GLYR1 (IntAct/BioGRID) [PMID 28514442]; GMIP (IntAct/BioGRID) [PMID 32203420]; GNL3 (BioGRID) [PMID 22939629]; GPATCH4 (IntAct/BioGRID) [PMID 28514442, 33961781]; GRSF1 (BioGRID) [PMID 32877691, 33961781]; GRWD1 (BioGRID) [PMID 37689310]; GTPBP4 (IntAct/BioGRID) [PMID 26344197, 28514442, 33961781]; H1-1 (BioGRID) [PMID 26186194, 33961781]; H1-2 (BioGRID) [PMID 33961781]; H1-3 (BioGRID) [PMID 33961781]; H1-4 (BioGRID) [PMID 33961781]; H1-6 (IntAct/BioGRID) [PMID 28514442, 33961781]; H1-8 (BioGRID) [PMID 33961781]; H2AB2 (BioGRID) [PMID 33961781]; H2AB3 (BioGRID) [PMID 33961781]; H2AC20 (IntAct/BioGRID) [PMID 28514442, 33961781]; H2AC21 (IntAct/BioGRID) [PMID 30021884]; H3-7 (BioGRID) [PMID 30021884]; H3C13 (IntAct) [PMID 30021884]; H3C14 (IntAct) [PMID 30021884]; H3C15 (IntAct) [PMID 30021884]; HNRNPC (BioGRID) [PMID 22939629]; HNRNPCL2 (BioGRID) [PMID 33961781]; HNRNPH1 (BioGRID) [PMID 26760575].
RRS1 interacts with HNRNPM (BioGRID) [PMID 22939629]; HNRNPU (BioGRID) [PMID 22939629]; HP1BP3 (BioGRID) [PMID 33961781]; IFI16 (IntAct/BioGRID) [PMID 25665578, 25693804, 31665637]; IGF2BP1 (IntAct/BioGRID) [PMID 28514442]; ILF3 (BioGRID) [PMID 29395067, 33961781]; JUN (IntAct) [PMID 25609649]; KIF20A (BioGRID) [PMID 31586073]; KIF23 (BioGRID) [PMID 31586073]; KNOP1 (IntAct/BioGRID) [PMID 28514442]; KRR1 (IntAct/BioGRID) [PMID 28514442, 33961781]; L1TD1 (IntAct) [PMID 25702638]; LIN28A (IntAct/BioGRID) [PMID 24778252, 34816099]; LTK (IntAct/BioGRID) [PMID 35384245]; LYAR (IntAct/BioGRID) [PMID 17353931, 33961781]; MACROH2A2 (IntAct/BioGRID) [PMID 28514442, 33961781]; MAGEB2 (BioGRID) [PMID 33961781]; MAST1 (IntAct/BioGRID) [PMID 32707033]; MATR3 (BioGRID) [PMID 22939629]; MECOM (BioGRID) [PMID 30462309]; MEN1 (BioGRID) [PMID 35850772]; MERTK (IntAct/BioGRID) [PMID 35384245]; MIB1 (BioGRID) [PMID 31462741]; MKI67 (IntAct/BioGRID) [PMID 26949251]; MKRN1 (IntAct/BioGRID) [PMID 28514442, 32460013].
RRS1 interacts with MNDA (IntAct/BioGRID) [PMID 25665578]; MOV10 (IntAct/BioGRID) [PMID 28514442]; MPHOSPH10 (IntAct/BioGRID) [PMID 28514442]; MRPL11 (BioGRID) [PMID 32877691]; MRPL32 (IntAct/BioGRID) [PMID 28514442]; MRPL52 (IntAct/BioGRID) [PMID 28514442, 33961781]; MRPS16 (IntAct/BioGRID) [PMID 28514442]; MRPS31 (IntAct/BioGRID) [PMID 28514442, 33961781]; MRPS34 (BioGRID) [PMID 33961781]; MRPS35 (IntAct/BioGRID) [PMID 28514442, 33961781]; MRPS7 (BioGRID) [PMID 33961781]; MRPS9 (IntAct/BioGRID) [PMID 28514442, 33961781]; MTDH (IntAct/BioGRID) [PMID 34591612]; MTREX (BioGRID) [PMID 26344197]; MYBBP1A (BioGRID) [PMID 22939629, 33961781]; MYC (BioGRID) [PMID 29467282, 35013218, 36424410]; MYCN (BioGRID) [PMID 35013218]; MYLK2 (IntAct/BioGRID) [PMID 31980649]; NAA40 (BioGRID) [PMID 33916271]; NCL (IntAct/BioGRID) [PMID 27049334, 28514442, 33961781]; NCSTN (BioGRID) [PMID 22939629]; NEIL1 (BioGRID) [PMID 33961781]; NFIA (BioGRID) [PMID 22939629]; NHSL3 (BioGRID) [PMID 33961781]; NIFK (IntAct/BioGRID) [PMID 22939629, 26186194, 26344197, 28514442, 33961781, 34079125].
RRS1 interacts with NIP7 (BioGRID) [PMID 33961781]; NLE1 (BioGRID) [PMID 37689310]; NMD3 (BioGRID) [PMID 26344197]; NOC2L (BioGRID) [PMID 26344197]; NOC3L (BioGRID) [PMID 33961781]; NOC4L (IntAct/BioGRID) [PMID 28514442, 33961781]; NOLC1 (BioGRID) [PMID 22939629]; NOP2 (BioGRID) [PMID 22939629, 26344197, 33961781]; NOP53 (IntAct/BioGRID) [PMID 28514442, 33961781]; NOP56 (IntAct/BioGRID) [PMID 22939629, 28514442, 34079125]; NOP58 (BioGRID) [PMID 22939629]; NPM1 (IntAct/BioGRID) [PMID 26186194, 28514442, 33961781, 35271311]; NPM3 (BioGRID) [PMID 33961781]; NR2C2 (BioGRID) [PMID 30463901]; NSA2 (IntAct/BioGRID) [PMID 26186194, 28514442, 33961781]; NUP43 (BioGRID) [PMID 37689310]; OASL (IntAct/BioGRID) [PMID 30833792]; OBSL1 (BioGRID) [PMID 24711643]; OGT (BioGRID) [PMID 32994395]; PARP1 (BioGRID) [PMID 34079125]; PDCD11 (BioGRID) [PMID 33961781]; PES1 (BioGRID) [PMID 25825154]; POLR1E (BioGRID) [PMID 34079125]; POLR1G (BioGRID) [PMID 34079125]; POLR3B (BioGRID) [PMID 26344197].
RRS1 interacts with PPP1CC (BioGRID) [PMID 30344098]; PRC1 (BioGRID) [PMID 31586073]; PRKN (BioGRID) [PMID 35256949]; PRKRA (BioGRID) [PMID 33961781]; PRPF40A (BioGRID) [PMID 22939629]; PRR11 (BioGRID) [PMID 26186194]; PSIP1 (BioGRID) [PMID 22939629]; PTCD3 (IntAct/BioGRID) [PMID 28514442]; PTPN6 (BioGRID) [PMID 27432908]; PUM3 (IntAct/BioGRID) [PMID 26344197, 28514442, 33961781]; PURA (IntAct/BioGRID) [PMID 28514442, 33961781]; PURB (IntAct/BioGRID) [PMID 28514442, 33961781]; PURG (BioGRID) [PMID 33961781]; RAF1 (BioGRID) [PMID 36244648]; RANBP2 (BioGRID) [PMID 22939629]; RARA (BioGRID) [PMID 26186194, 28514442, 33961781, 35271311]; RBBP5 (BioGRID) [PMID 37689310]; RBM14 (BioGRID) [PMID 22939629]; RBM19 (IntAct/BioGRID) [PMID 28514442, 33961781]; RBM28 (BioGRID) [PMID 33961781]; RBM34 (IntAct/BioGRID) [PMID 28514442, 33961781]; RBM39 (BioGRID) [PMID 22939629, 28302793]; RBM4 (IntAct/BioGRID) [PMID 28514442, 33961781]; RBM4B (BioGRID) [PMID 26186194, 33961781]; RBMS1 (IntAct/BioGRID) [PMID 28514442, 33961781].
RRS1 interacts with RC3H1 (BioGRID) [PMID 30209976]; RC3H2 (BioGRID) [PMID 30209976]; REXO4 (BioGRID) [PMID 33961781]; RHOA (BioGRID) [PMID 31871319]; RHOBTB1 (BioGRID) [PMID 31871319]; RHOBTB2 (BioGRID) [PMID 31871319]; RHOC (BioGRID) [PMID 31871319]; RICTOR (BioGRID) [PMID 35973513]; RND2 (BioGRID) [PMID 31871319]; RNF113A (BioGRID) [PMID 35819319]; RNF151 (BioGRID) [PMID 33961781]; RPF2 (IntAct/BioGRID) [PMID 26344197, 28514442, 30021884, 33961781]; RPL10A (IntAct/BioGRID) [PMID 28514442]; RPL11 (BioGRID) [PMID 22939629, 26344197, 33961781]; RPL13 (IntAct/BioGRID) [PMID 28514442, 33961781]; RPL13A (IntAct/BioGRID) [PMID 28514442, 33961781]; RPL14 (IntAct/BioGRID) [PMID 26186194, 28514442, 33961781]; RPL15 (BioGRID) [PMID 33961781]; RPL17 (IntAct/BioGRID) [PMID 28514442, 33961781]; RPL18 (IntAct/BioGRID) [PMID 28514442, 33961781]; RPL18A (IntAct/BioGRID) [PMID 22939629, 28514442, 33961781]; RPL19 (BioGRID) [PMID 22939629]; RPL23 (BioGRID) [PMID 22939629]; RPL23A (IntAct/BioGRID) [PMID 28514442, 33961781]; RPL27 (IntAct/BioGRID) [PMID 28514442].
RRS1 interacts with RPL28 (BioGRID) [PMID 33961781]; RPL29 (IntAct/BioGRID) [PMID 28514442]; RPL3 (IntAct/BioGRID) [PMID 28514442, 33961781]; RPL30 (BioGRID) [PMID 33961781]; RPL31 (IntAct/BioGRID) [PMID 28514442, 33961781, 34079125]; RPL32 (IntAct/BioGRID) [PMID 28514442, 33961781]; RPL34 (IntAct/BioGRID) [PMID 28514442, 33961781]; RPL35 (IntAct/BioGRID) [PMID 28514442, 33961781]; RPL35A (IntAct/BioGRID) [PMID 28514442, 33961781]; RPL36 (BioGRID) [PMID 33961781]; RPL37A (IntAct/BioGRID) [PMID 26344197, 28514442, 33961781]; RPL4 (IntAct/BioGRID) [PMID 28514442, 33961781]; RPL5 (BioGRID) [PMID 22939629]; RPL6 (IntAct/BioGRID) [PMID 22939629, 28514442, 33961781]; RPL7 (BioGRID) [PMID 22939629]; RPL7A (IntAct/BioGRID) [PMID 28514442, 33961781]; RPL8 (IntAct/BioGRID) [PMID 28514442, 33961781]; RPL9 (IntAct/BioGRID) [PMID 28514442]; RPL9P7 (IntAct/BioGRID) [PMID 28514442]; RPL9P8 (IntAct/BioGRID) [PMID 28514442]; RPLP0 (IntAct/BioGRID) [PMID 28514442, 33961781]; RPLP1 (IntAct/BioGRID) [PMID 28514442, 33961781]; RPLP2 (IntAct/BioGRID) [PMID 28514442, 33961781]; RPS10 (IntAct/BioGRID) [PMID 28514442, 33961781]; RPS12 (IntAct/BioGRID) [PMID 28514442].
RRS1 interacts with RPS13 (IntAct/BioGRID) [PMID 28514442, 33961781]; RPS14 (IntAct/BioGRID) [PMID 28514442, 33961781]; RPS15 (IntAct/BioGRID) [PMID 28514442, 33961781]; RPS16 (IntAct/BioGRID) [PMID 28514442, 33961781]; RPS17 (IntAct/BioGRID) [PMID 28514442, 33961781]; RPS18 (IntAct/BioGRID) [PMID 28514442, 33961781]; RPS19 (IntAct/BioGRID) [PMID 28514442, 33961781]; RPS2 (IntAct/BioGRID) [PMID 28514442, 33961781]; RPS20 (IntAct/BioGRID) [PMID 28514442, 33961781]; RPS24 (IntAct/BioGRID) [PMID 28514442, 33961781, 34079125]; RPS25 (IntAct/BioGRID) [PMID 28514442, 33961781]; RPS26 (BioGRID) [PMID 33961781]; RPS28 (IntAct/BioGRID) [PMID 28514442, 33961781]; RPS3 (IntAct/BioGRID) [PMID 28514442, 33961781]; RPS3A (IntAct/BioGRID) [PMID 28514442, 33961781]; RPS4X (BioGRID) [PMID 22939629]; RPS5 (IntAct/BioGRID) [PMID 28514442, 33961781]; RPS6 (IntAct/BioGRID) [PMID 22939629, 29568061, 33961781, 34079125]; RPS7 (BioGRID) [PMID 22939629]; RPS8 (IntAct/BioGRID) [PMID 28514442, 33961781]; RPS9 (IntAct/BioGRID) [PMID 28514442, 33961781]; RPSA (IntAct/BioGRID) [PMID 28514442, 33961781]; RRP15 (BioGRID) [PMID 26344197]; RRP1B (IntAct/BioGRID) [PMID 20926688, 33961781]; RSL1D1 (BioGRID) [PMID 22939629, 33961781].
RRS1 interacts with SCAF4 (BioGRID) [PMID 33961781]; SDCBP (IntAct/BioGRID) [PMID 32296183]; SERBP1 (BioGRID) [PMID 28695742]; SF3B1 (IntAct/BioGRID) [PMID 28514442, 33961781]; SF3B4 (IntAct/BioGRID) [PMID 28514442, 33961781]; SIK1 (IntAct/BioGRID) [PMID 32707033]; SIRT6 (BioGRID) [PMID 34244565]; SIRT7 (BioGRID) [PMID 22586326]; SMC5 (IntAct) [PMID 36373674]; SNRNP40 (BioGRID) [PMID 37689310]; SNRNP70 (BioGRID) [PMID 29802200]; SNU13 (BioGRID) [PMID 22939629]; SREK1 (IntAct/BioGRID) [PMID 28514442]; SRP14 (BioGRID) [PMID 33961781]; SRPK1 (IntAct/BioGRID) [PMID 32707033]; SRPK2 (IntAct/BioGRID) [PMID 32707033, 33961781]; SRPK3 (IntAct/BioGRID) [PMID 32707033, 33961781]; SRSF1 (BioGRID) [PMID 33961781]; SRSF3 (BioGRID) [PMID 33961781]; SRSF4 (BioGRID) [PMID 33961781]; SRSF5 (IntAct/BioGRID) [PMID 28514442, 33961781]; SRSF6 (BioGRID) [PMID 33961781]; STAU1 (IntAct/BioGRID) [PMID 28514442, 29395067, 30948266, 33961781, 36232890]; SURF2 (IntAct/BioGRID) [PMID 26186194, 28514442, 33961781]; SURF6 (BioGRID) [PMID 26344197, 33961781].
RRS1 interacts with SYK (IntAct/BioGRID) [PMID 32707033]; TEK (IntAct/BioGRID) [PMID 35384245]; TFRC (BioGRID) [PMID 34709727]; TOP3B (BioGRID) [PMID 35748872]; TPR (BioGRID) [PMID 22939629]; TRIM67 (BioGRID) [PMID 36215168]; TRIM71 (IntAct/BioGRID) [PMID 28514442, 33961781]; U2AF1 (BioGRID) [PMID 22939629]; U2AF2 (IntAct/BioGRID) [PMID 22939629, 28514442, 33961781]; UTP23 (BioGRID) [PMID 26344197]; WDR46 (BioGRID) [PMID 28514442, 33961781]; WDR74 (BioGRID) [PMID 26344197]; XRN2 (BioGRID) [PMID 29395067]; YBX1 (IntAct/BioGRID) [PMID 28514442, 33961781]; YBX3 (IntAct/BioGRID) [PMID 28514442]; ZBTB2 (BioGRID) [PMID 33301849]; ZBTB47 (BioGRID) [PMID 33961781]; ZC3H10 (BioGRID) [PMID 33961781]; ZC3H18 (BioGRID) [PMID 29298432]; ZC3H3 (BioGRID) [PMID 26186194, 33961781]; ZC3HAV1 (IntAct/BioGRID) [PMID 28514442, 33961781]; ZCRB1 (IntAct/BioGRID) [PMID 28514442, 33961781]; ZNF2 (IntAct/BioGRID) [PMID 28514442, 33961781]; ZNF330 (BioGRID) [PMID 34079125]; ZNF346 (BioGRID) [PMID 33961781].
RRS1 interacts with ZNF48 (BioGRID) [PMID 33961781]; ZNF512 (IntAct/BioGRID) [PMID 28514442, 33961781]; ZNF574 (BioGRID) [PMID 33961781]; ZNF668 (BioGRID) [PMID 33961781].